Organism: Danio rerio
Source: Alliance of Genome Resources disease annotations
Evidence codes: IEA electronic annotation; TAS traceable author statement

Associated genes (9):
- pdgfrb (platelet-derived growth factor receptor, beta polypeptide): implicated via orthology, IEA based on PDGFRB (Hsa), Pdgfrb (Mmu)
- csf3r (colony stimulating factor 3 receptor): marker via orthology, IEA based on CSF3R (Hsa)
- ddx41 (DEAD-box helicase 41): implicated via orthology, IEA based on DDX41 (Hsa)
- cbl (Cbl proto-oncogene): implicated, TAS (rj32) PMID:26104663
- etv6 (ETS variant transcription factor 6): implicated via orthology, IEA based on ETV6 (Hsa)
- jak2b (Janus kinase 2b): implicated via orthology, IEA based on Jak2 (Mmu)
- asxl1 (ASXL transcriptional regulator 1): implicated, TAS (zdf34) PMID:31064769 | implicated via orthology, IEA based on Asxl1 (Mmu)
- tet2 (tet methylcytosine dioxygenase 2): implicated via orthology, IEA based on TET2 (Hsa)
- jak2a (Janus kinase 2a): implicated via orthology, IEA based on Jak2 (Mmu)

Further genes annotated to more specific terms (26):
- bcl2l1 (BCL2 like 1)
- calr (calreticulin)
- calr3a (calreticulin 3a)
- cd36 (CD36 molecule (CD36 blood group))
- cd40lg (CD40 ligand)
- epor (erythropoietin receptor)
- gata1a (GATA binding protein 1a)
- gata1b (GATA binding protein 1b)
- gsr (glutathione-disulfide reductase)
- gstm.1 (glutathione S-transferase mu, tandem duplicate 1)
- gstm.2 (glutathione S-transferase mu tandem duplicate 2)
- mhc1uba (major histocompatibility complex class I UBA)
- mhc1uma (major histocompatibility complex class I UMA)
- mhc1zba (major histocompatibility complex class I ZBA)
- mhc1zca (major histocompatibility complex class I ZCA)
- mhc1zda (major histocompatibility complex class I ZDA)
- mhc1zea (major histocompatibility complex class I ZEA)
- mhc1zfa (major histocompatibility complex class I ZFA)
- mhc1zja (major histocompatibility complex class I ZJA)
- mpl (MPL proto-oncogene, thrombopoietin receptor)
- myb (MYB proto-oncogene, transcription factor)
- sh2b3 (SH2B adaptor protein 3)
- thpo (thrombopoietin)
- vcam1a (vascular cell adhesion molecule 1a)
- vcam1b (vascular cell adhesion molecule 1b)
- vwf (von Willebrand factor)

Disease: myeloproliferative neoplasm
A myeloid neoplasm that is characterized by a group of slow growing blood cancers in which large numbers of abnormal red blood cells, white blood cells, or platelets grow and spread in the bone marrow and the peripheral blood.
Identifier: DOID:2226
Synonyms: chronic myeloproliferative disease; chronic myeloproliferative disorder; CMPD; CMPD, U; Myeloproliferative Neoplasms
Parent terms: is a myeloid neoplasm
Child terms with annotated genes: transient myeloproliferative syndrome (2); essential thrombocythemia (13); polycythemia vera (16)
